Structure: glycinergic neuron
Species: Danio rerio
Database: Alliance of Genome Resources curated wild-type expression
Description: The neurons that utilize glycine as a neurotransmitter.
Identifier: ZFA:0009396
Parent terms: is a neuron
Aspect: zebrafish anatomy

Genes expressed here (1):
- slc6a5 (solute carrier family 6 member 5): (Hatching:Long-pec, RNA in situ) PMID:27553035; (Hatching:Long-pec, RNA in situ) PMID:36534563
